# PMC2822851__F1

Organism: Homo sapiens
Source: Harmonizome dataset PFOCR Pathway Figure Associations 2024
Set type: pathway
Association: protein-pathway associations extracted from figures in published literature
Measurement: association by literature curation

Signal transduction pathway from integrin receptors to actin cytoskeleton (Pathway Figure Optical Character Recognition, )

Genes (46):
RHO, WASF1, WASL, RAC2, RAC1, BCAR1, LYN, EZR, RHOA, DMD, SPTA1, VAV2, FLNA, DOCK4, RAC3, DIAPH3, VASP, CTTN, VAV3, ACTA2, LCK, DOCK3, RHOC, TIAM2, DOCK2,
CDC42, ANK2, DIAPH1, SRC, DIAPH2, CRKL, CRK, DOCK1, WIPF2, RHOB, FYN, KIT, MARCKS, WAS, GSN, VAV1, VCL, ACTB, TIAM1, ACTG2, CFL1

Study: PMC2822851
Link: https://pfocr.wikipathways.org/figures/PMC2822851__F1.html
